Beta-microseminoprotein (MSMB)
Therapeutic Target Database, clinical trial target

Gene: MSMB
Synonyms: Seminal plasma beta-inhibin; Prostate secretory protein of 94 amino acids; Prostate secreted seminal plasma protein; PSP94; PSP-94; PRSP; PN44; Immunoglobulin-binding factor; IGBF
Function: A member of the immunoglobulin binding factor family. May have a role as an autocrine paracrine factor in uterine, breast and other female reproductive tissues. Inhibits growth of cancer cells in an experimental model of prostate cancer, though this property is cell line specific.

Drugs by highest clinical status
Phase 1: Tigapotide (inhibitor)
